RUNX3 regulates WNT signaling
Homo sapiens, miEAA, miRPathDB Reactome mature

microRNAs (27):
- hsa-miR-106a-5p
- hsa-miR-106b-5p
- hsa-miR-130a-3p
- hsa-miR-148a-3p
- hsa-miR-17-5p
- hsa-miR-193a-3p
- hsa-miR-193b-3p
- hsa-miR-200a-3p
- hsa-miR-200b-3p
- hsa-miR-200c-3p
- hsa-miR-20a-5p
- hsa-miR-29a-3p
- hsa-miR-34a-3p
- hsa-miR-34a-5p
- hsa-miR-34b-3p
- hsa-miR-34b-5p
- hsa-miR-34c-3p
- hsa-miR-34c-5p
- hsa-miR-3919
- hsa-miR-429
- hsa-miR-4295
- hsa-miR-449a
- hsa-miR-494-3p
- hsa-miR-5010-3p
- hsa-miR-891b
- hsa-miR-892b
- hsa-miR-93-5p
